# cephalic furrow

Organism: Drosophila melanogaster
Source: Alliance of Genome Resources curated wild-type expression

Furrow of the embryo that roughly separates the procephalon from the gnathal, thoracic and abdominal regions (Campos-Ortega and Hartenstein, 1985). It appears during stage 6, extending from the dorsal midline as an almost vertical slit, then progressively reclines posteriorly (Campos-Ortega and Hartenstein, 1985). It vanishes during stage 11, as its cells contribute to the gnathocephalon (Campos-Ortega and Hartenstein, 1985).

Genes expressed here (104):
- Ppn (Papilin): (embryonic stage 8, RNA in situ) PMID:12666201
- Gmap (Golgi microtubule-associated protein): (embryonic stage 5, RNA in situ) PMID:16904228
- ds (dachsous): (embryonic stage 6, in situ reporter) PMID:7601355
- Rab11 (Rab11): (embryonic stage 10, immunohistochemistry) PMID:19039786; (embryonic stage 7, immunohistochemistry) PMID:19039786; 3 more
- btd (buttonhead): (embryonic stage 7, RNA in situ) PMID:9334278; (embryonic stage 6, RNA in situ) PMID:9334278; 2 more
- emc (extra macrochaetae): (embryonic stage 6, RNA in situ) PMID:7956831
- ken (ken and barbie): (embryonic stage 6, northern) PMID:14518006; (embryonic stage 7, northern) PMID:14518006
- Gcn2 (Gcn2): (embryonic stage 6, northern) PMID:9139706
- pk (prickle): (embryonic stage 8, RNA in situ) PMID:10485852; (embryonic stage, RNA in situ) PMID:10485852
- Crk (Crk oncogene): (embryonic stage 8, northern) PMID:10072777
- rept (reptin): (embryonic stage 6, RNA in situ) PMID:11080158; (embryonic stage 8, RNA in situ) PMID:11080158; 1 more
- cnc (cap-n-collar): (embryonic stage 7, RNA in situ) PMID:19196336
- bowl (brother of odd with entrails limited): (embryonic stage 7, northern) PMID:8670819; (embryonic stage 9, northern) PMID:8670819; 2 more
- lncRNA:CR43314 (long non-coding RNA::CR43314): (embryonic stage 8, RNA in situ) PMID:30393032
- lncRNA:CR44931 (long non-coding RNA:CR44931): (embryonic stage 5, RNA in situ) PMID:30393032; (embryonic stage 7, RNA in situ) PMID:30393032; 4 more
- spas (spastin): (embryonic stage 10, RNA in situ) PMID:12908108; (embryonic stage 11, RNA in situ) PMID:12908108; 1 more
- shtd (shattered): (embryonic stage 8, immunohistochemistry) PMID:17689521
- 18w (18 wheeler): (embryonic stage 8, RNA in situ) PMID:7600965
- mth (methuselah): (embryonic stage 8, RNA in situ) PMID:22711569
- ss (spineless): (embryonic stage 8, RNA in situ) PMID:9573046
- RtGEF (Rho-type guanine nucleotide exchange factor): (embryonic stage 6, RNA in situ) PMID:9073073; (embryonic stage 7, RNA in situ) PMID:9073073; 2 more
- bnl (branchless): (embryonic stage, northern) PMID:8978613
- rpr (reaper): (embryonic stage 10, RNA in situ) PMID:12711543
- how (held out wings): (embryonic stage 6, protein expression) PMID:9169854; (embryonic stage 7, protein expression) PMID:9169854
- Egfr (Epidermal growth factor receptor): (embryonic stage 7, RNA in situ) PMID:1674921; (embryonic stage 6, RNA in situ) PMID:1674921
- Fak (Focal adhesion kinase): (embryonic stage 6, immunohistochemistry) PMID:10585440
- Idgf4 (Imaginal disc growth factor 4): (embryonic stage, transcript expression) PMID:9847235
- ac (achaete): (embryonic stage, RNA in situ) PMID:16453781
- Tm1 (Tropomyosin 1): (embryonic stage 9, RNA in situ) PMID:7958428; (early extended germ band stage, RNA in situ) PMID:7958428; 12 more
- cher (cheerio): (embryonic stage 8, immunohistochemistry) PMID:21857973
- aPKC (atypical protein kinase C): (embryonic stage 6, RNA in situ) PMID:10995441; (embryonic stage 7, RNA in situ) PMID:10995441; 1 more
- kay (kayak): (embryonic stage 6, RNA in situ) PMID:12701108; (embryonic stage 7, RNA in situ) PMID:12701108
- gt (giant): (extended germ band stage, transcript expression) PMID:2504582
- Dfd (Deformed): (embryonic stage 6, immunohistochemistry)
- Imp (IGF-II mRNA-binding protein): (embryonic stage 8, RNA in situ) PMID:10940634; (embryonic stage 9, RNA in situ) PMID:10940634
- Inx2 (Innexin 2): (embryonic stage 8, RNA in situ) PMID:10352230
- Jra (Jun-related antigen): (embryonic stage, immunohistochemistry) PMID:9224723
- Nrt (Neurotactin): (embryonic stage, immunohistochemistry) PMID:2100266
- uif (uninflatable): (embryonic stage, immunohistochemistry) PMID:19818339
- H (Hairless): (embryonic stage, RNA in situ) PMID:1419850; (embryonic stage, transcript expression) PMID:1419850
- sc (scute): (embryonic stage, transcript expression) PMID:16453781
- ovo (ovo): (embryonic stage 8, RNA in situ) PMID:7748792
- woc (without children): (embryonic stage 8, RNA in situ) PMID:10993670; (embryonic stage 7, RNA in situ) PMID:10993670; 1 more
- beta-Spec (beta Spectrin): (embryonic stage 5, immunohistochemistry) PMID:7925008
- sgl (sugarless): (embryonic stage 11, RNA in situ) PMID:9217004; (late extended germ band stage, RNA in situ) PMID:9217004; 8 more
- sktl (skittles): (gastrula stage, RNA in situ) PMID:9832529
- l(3)mbt (lethal (3) malignant brain tumor): (embryonic stage 9, RNA in situ) PMID:8555106
- RhoGEF3 (Rho guanine nucleotide exchange factor 3): (embryonic stage 6, RNA in situ) PMID:11455443
- NdufA3 (NADH:ubiquinone oxidoreductase subunit A3): (embryonic stage 6, RNA in situ) PMID:36968202
- 14-3-3epsilon (14-3-3epsilon): (embryonic stage 7, immunohistochemistry) PMID:10330502; (embryonic stage 8, immunohistochemistry) PMID:10330502
- AP-2alpha (Adaptor Protein complex 2, alpha subunit): (embryonic stage, western) PMID:9285813
- otk (off-track): (embryonic stage 7, immunohistochemistry) PMID:1371458
- pyr (pyramus): (embryonic stage 7, RNA in situ) PMID:15084280
- RapGAP1 (Rap GTPase activating protein 1): (embryonic stage 5, RNA in situ) PMID:23623612; (embryonic stage 4, RNA in situ) PMID:23623612
- Ndae1 (Na[+]-driven anion exchanger 1): (embryonic stage 6, RNA in situ) PMID:10827195
- Ubc7 (Ubiquitin conjugating enzyme 7): (embryonic stage 6, RNA in situ) PMID:10880487
- Idgf1 (Imaginal disc growth factor 1): (embryonic stage, RNA in situ) PMID:9847235
- kis (kismet): (embryonic stage, in situ reporter)
- Rnp4F (RNA-binding protein 4F): (embryonic stage 7, immunohistochemistry) PMID:17582706; (embryonic stage 6, immunohistochemistry) PMID:17582706; 1 more
- mthl11 (methuselah-like 11): (embryonic stage 8, RNA in situ) PMID:22711569
- ems (empty spiracles): (embryonic stage 6, RNA in situ) PMID:1376248; (embryonic stage 7, RNA in situ) PMID:9334278; 3 more
- disco (disconnected): (embryonic stage 6, immunohistochemistry) PMID:1901263; (embryonic stage 6, RNA in situ) PMID:1901263; 1 more
- capt (capulet): (embryonic stage 8, RNA in situ) PMID:10847682; (embryonic stage 6, RNA in situ) PMID:10847682; 2 more
- Scr (Sex combs reduced): (embryonic stage 6, immunohistochemistry) PMID:7498737; (extended germ band stage, immunohistochemistry) PMID:2565809; 2 more
- Lim1 (LIM homeobox 1): (embryonic stage 5, immunohistochemistry) PMID:10534618
- Klp61F (Kinesin-like protein at 61F): (embryonic stage, RNA in situ) PMID:8227131
- cnn (centrosomin): (embryonic stage 6, RNA in situ) PMID:8582295; (embryonic stage 6, immunohistochemistry) PMID:8582295; 2 more
- Idgf3 (Imaginal disc growth factor 3): (embryonic stage, RNA in situ) PMID:9847235
- mthl1 (methuselah-like 1): (embryonic stage 5, RNA in situ) PMID:22711569; (embryonic stage 7, RNA in situ) PMID:22711569; 3 more
- RhoGAP71E (Rho GTPase activating protein at 71E): (embryonic stage 6, RNA in situ) PMID:27551058
- Stim (Stromal interaction molecule): (embryonic stage 7, RNA in situ) PMID:18950512
- anon-84Bd (anon-84Bd): (embryonic stage 6, northern) PMID:16453653
- Idgf2 (Imaginal disc growth factor 2): (embryonic stage, RNA in situ) PMID:9847235
- ogre (optic ganglion reduced): (embryonic stage 8, RNA in situ) PMID:10352230
- Shark (SH2 ankyrin repeat kinase): (embryonic stage 7, immunohistochemistry) PMID:7892198; (embryonic stage 9, immunohistochemistry) PMID:7892198; 1 more
- ths (thisbe): (embryonic stage 7, RNA in situ) PMID:15084280
- maf-S (maf-S): (embryonic stage 8, RNA in situ) PMID:10952900
- Axud1 (AXIN1 up-regulated 1): (embryonic stage 7, RNA in situ) PMID:19084594
- mam (mastermind): (gastrula stage, immunohistochemistry) PMID:1901287; (embryonic stage 7, immunohistochemistry) PMID:8725234; 3 more
- l(2)10481: (embryonic stage, in situ reporter)
- bsk (basket): (embryonic stage 6, RNA in situ) PMID:8946916; (embryonic stage 7, RNA in situ) PMID:8946916
- lov (jim lovell): (embryonic stage 10, immunohistochemistry) PMID:23620738; (embryonic stage 9, immunohistochemistry) PMID:23620738
- dpp (decapentaplegic): (embryonic stage 8, RNA in situ) PMID:8167377; (embryonic stage 7, RNA in situ) PMID:8167377
- sna (snail): (embryonic stage 7, immunohistochemistry) PMID:1879366
- raw (raw): (embryonic stage 7, northern) PMID:10518507
- Adh (Alcohol dehydrogenase): (embryonic stage 7, RNA in situ) PMID:12622732; (embryonic stage 8, RNA in situ) PMID:12622732; 1 more
- CG6805 (uncharacterized protein): (embryonic stage 9, RNA in situ) PMID:10704845; (embryonic stage 8, RNA in situ) PMID:10704845
- vlc (vulcan): (embryonic stage 9, RNA in situ) PMID:1524829
- nes (nessy): (embryonic stage, northern) PMID:10446276; (embryonic stage 8, RNA in situ) PMID:10446276; 1 more
- l(1)sc (lethal of scute): (embryonic stage, RNA in situ) PMID:16453781
- salm (spalt major): (gastrula stage, northern) PMID:16453821
- CASK (CASK): (embryonic stage 7, immunohistochemistry) PMID:11409895
- Dg (Dystroglycan): (embryonic stage 6, immunohistochemistry) PMID:18820475
- CdGAPr (Cd GTPase activating protein-related): (embryonic stage 7, RNA in situ) PMID:10842085; (embryonic stage 8, RNA in situ) PMID:10842085; 1 more
- Dark (Death-associated APAF1-related killer): (embryonic stage 7, RNA in situ) PMID:10619022
- Dok (Downstream of kinase): (embryonic stage 11, RNA in situ) PMID:16339186; (embryonic stage 8, RNA in situ) PMID:16339186; 10 more
- lab (labial): (embryonic stage 10, northern) PMID:2461299; (embryonic stage 9, northern) PMID:2461299; 1 more
- Ac78C (Adenylyl cyclase 78C): (embryonic stage 8, northern) PMID:10603085; (embryonic stage 7, northern) PMID:10603085
- aos (argos): (embryonic stage 5, RNA in situ) PMID:10477301; (embryonic stage 4, RNA in situ) PMID:10477301
- dap (dacapo): (embryonic stage 6, RNA in situ) PMID:8980230
- dnt (doughnut on 2): (gastrula stage, northern) PMID:10231580
- pont (pontin): (embryonic stage 7, RNA in situ) PMID:11080158; (embryonic stage 8, RNA in situ) PMID:11080158; 1 more
- Ten-m (Tenascin major): (embryonic stage 8, immunohistochemistry) PMID:21857973
- asrij (asrij): (embryonic stage 6, RNA in situ) PMID:12690451

Identifier: FBbt:00000097
Parent terms: is a epithelial furrow; part of embryo
